ZBTB7B (zinc finger and BTB domain containing 7B)
Homo sapiens, TFLink, small- and large-scale evidence

Targets (2972):
ATP1A1, MDP1, ZNF709, ARL6, BSCL2, BTBD1, CAMKMT, KIFC2, THTPA, HIGD2B, TMEM144, FPGT, DNAJC25-GNG10, YWHAB, SHQ1, MAP2K7, DYRK2, KIAA0753, IRAK1BP1, ZNF627, NCOA5, MYG1, AAGAB, NUDT22, PCSK4,
CDK20, MMACHC, UBC, IFT57, LMAN2L, PCK2, CYB5D1, RNF20, OTUD6B, VPS13C, SLC27A5, CHD4, DLX2, MYD88, AIFM2, EDRF1, BRCA1, BLCAP, SLC35A2, C8orf44, DRC8, ATRAID, CD68, LRRC27, FASTKD2,
NELFA, SERPINH1, IDH2, RTEL1, BCL2L2, SPINT2, LEPROTL1, ARMC10, DHX32, MRPL40, TP53TG5, PDCD11, NDUFA12, DDX19B, HNRNPLL, TIMM50, THNSL1, PFDN5, CMSS1, ZNF446, ZC3H10, NUBP2, CLDN23, LIN37, LRRC74B,
BRAT1, NUDCD3, DYNC2I1, TTC21A, VAC14, MYADM, SLC35B3, PINX1, CLRN3, NUP62CL, MPHOSPH10, HNRNPF, DUSP3, BCKDHA, CAPNS1, ARHGEF38, EPS8, ZNRD2, MARCHF8, DNAAF2, PI4KB, QTRT1, TPM4, RPGR, RPS26,
SYN2, FAM241B, POLI, CCNL2, LRRC46, PTDSS2, SLC27A4, NCAPD3, ADGB, FRMD4B, LMNTD1, JRK, ADAM10, GGNBP2, PMPCB, GNA12, GLA, PAK4, GPI, ALDH1A2, COX6B1, CEP128, PES1, USP48, DAD1,
TARS2, RAB11FIP2, HDAC4, PNP, ACTMAP, GIN1, CCNO, PIGA, ERG28, MAPRE2, CYP39A1, EIF4A1, CFAP298-TCP10L, ZBTB9, ZNF398, KIF3B, KCTD16, DHPS, POR, CHMP3, MAP3K12, CIMIP5, TENT5C, STIP1, CAPZA2,
PURA, PPFIA3, LRRC73, PLPP3, EIF3K, PLPP5, RCHY1, CCDC186, OR2F1, TJP3, NPHS1, GSTA4, SLC25A14, HMGCR, ERCC6L2, TSR1, SMTN, AIRIM, PTRHD1, IFT54, SPHK2, SLC12A9, CTU1, C1orf226, CACYBP,
MYCBP, RBM6, SLC39A4, MPZL3, PEX14, CENPS-CORT, VPS33B, AJUBA, ARRDC4, TYMS, ENY2, PRPF40A, ALDH2, LCLAT1, RIPOR1, CHTF8, NCBP2AS2, UBXN2B, CXCL3, ARF4, ANKHD1-EIF4EBP3, ZEB1, SERPINI1, MAP1LC3B, MARCHF9,
PHF20, SF1, CCDC47, TRIP13, PIH1D2, TEX9, RASGEF1B, YJU2B, RPL4, TMEM165, FYN, ACOX3, LAMP1, ANKRD16, NQO2, PADI4, IQANK1, RNF216, FXR2, PRKAB2, CDH22, NDUFAF5, FSIP1, MARCHF6, PAK6,
ARG2, FASTK, FAM76A, ZNF17, DPM1, CFAP36, CASKIN2, ODAD4, SLC35H1, SIKE1, SCAF1, SF3B5, PIH1D1, GFER, U2AF1L4, DDA1, MRPS21, SNX16, SMARCA5, BBS7, UFSP2, VCP, DMAC2L, ZNF823, LCMT2,
RAB30, WWOX, MZT1, SRSF3, FBXO24, ARGLU1, ARHGEF26, AMZ2, SEC61G, KCNN1, PPP1R14B, MAPK15, TSACC, MAP3K14, SACK1E, STX8, CCDC157, MKRN1, NUMA1, CEP290, MMADHC, LRRC49, ATP5F1B, ZNF184, CEPT1,
PRPSAP1, PSME2, SLC25A3, KBTBD3, ARF5, CNIH2, MTMR11, HARBI1, RFC5, RAD52, SPATA6, HIBADH, STEAP2, RPUSD3, CADM1, PARP8, FBXO31, RPS3, EIF2S2, WDR59, COQ10A, CEP162, AHRR, TAPBP, TYMP,
FBH1, ZHX1, CFAP210, COX14, IFT74, TNRC6A, C6orf52, UCP2, ZNF764, CFAP58, ZNRF1, MRPL10, SHBG, VCPIP1, FAM47E, HSD17B6, TAF5, ATP5MC1, PCGF1, CCDC87, EIF2B2, SUGP1, EHD1, CFAP263, CAPN10,
UQCR11, CALR3, GEMIN6, CDNF, SPRY1, ECE1, H3-3A, MSMP, ZBTB48, GLS2, NUCKS1, ARL6IP6, IFT172, SUPT6H, MICB, RPL13, ZNF599, SLC30A5, SLC25A45, DRC4, H2AZ2, SNUPN, PEX11G, MRPL30, ZNF593,
PLIN5, INTU, MYL6B, GCA, SAXO4, VPS26B, SPG21, EIF2AK4, SLC24A1, HSPB6, GRWD1, GET3, SGO2, TNPO1, FASTKD1, MIB2, ABCC3, ZSWIM3, LYRM1, ARID1B, DNAAF4, S100A2, SPRY4, DLG1, IQCC,
OTUD5, BBS12, RAG2, CXXC1, RNF139, HNRNPC, NME2, CRACDL, CCN3, HAUS2, GPANK1, ZNF250, MICOS10-NBL1, RUNDC1, EIF3G, COX19, PCCA, MKRN2, LRP6, RSRC2, MSMO1, PRDM1, CYCS, ANXA2, PDCD6,
PA2G4, PLK4, TOM1L2, CFAP119, PNPLA7, EME1, SNX13, USP11, FAM228B, SDR42E1, SUGCT, RPS27L, EPN3, KDM8, TMEM8B, PARP3, ELP2, SMC1B, DBT, SLC25A46, SLC43A2, CFAP298, SORT1, DNAJC27, DGUOK,
FAM219A, ANO10, ZFYVE16, B9D2, SLC25A27, C2CD5, KLHDC9, CFAP70, MAT2A, ATXN7L1, TBC1D19, DNAI7, MORN2, GNPAT, TYW2, BECN1, FBXO46, TSC22D1, TXNL4B, DDX39A, PEAK1, IQCK, LZIC, PROSER3, FBXL18,
ZNF23, TEX264, GTF2H4, SMPD3, ITGB1, YOD1, C4BPB, MYPOP, CD2AP, ABT1, EOLA1, FAM161A, KAT7, GATAD2A, SLAIN2, IFT140, SRP68, AGR3, DNAH12, SAMD4B, NSDHL, ALMS1, ALKBH5, BRD8, ZSCAN22,
CCNB1IP1, TSPYL4, ZNF25, SOX7, KPNA3, PPIL6, PSME3IP1, BORA, HERPUD1, CPSF3, WFDC3, CNIH3, SPATA17, SNRPF, ZNF143, FBXL13, MEMO1, MTUS2, NBPF1, HIKESHI, HSDL2, MSH6, CCDC174, CWC22, ATP6V0E2,
RPL22L1, VDAC3, SLC39A11, NME6, TMEM14C, OVCA2, ARSA, SLC35B2, DPP8, IST1, SARAF, HNRNPH1, MCCC2, DLL1, LRPAP1, DRC10, TMTC3, DSE, PCNP, FAM151B, SPATA2, VPS45, CNGA4, RNF41, CLNS1A,
ADPGK, DUSP18, AURKB, CEP164, THBS3, CWF19L2, C1orf21, RERE, CCDC43, LRWD1, MIOS, CEP104, UMAD1, FZR1, MORF4L2, ARL14, CDC6, PTPN21, ZNF713, MYO5B, KNOP1, PCSK9, TRDMT1, UBE2B, ITSN1,
SYT8, UNC45A, RARA, PTPN13, MARCOL, SNRPD2, ARL4A, ZNF687, RIC8B, DYNC2H1, GTPBP10, TCF25, SPATA24, MAFA, FAM174A, MBD4, MICOS13, FBXO4, SLC4A1AP, TSPAN19, PHF1, CYP46A1, PEX11A, CCDC24, WBP1,
RNF5, THEM4, CABCOCO1, DMXL2, IP6K2, BATF3, HSP90AA1, TCEA1, SPCS1, FERMT1, IDE, TMEM9, PFDN4, KBTBD6, L3MBTL2, TIPE1, COG3, FOXK2, HSP90B1, LEKR1, DCAF11, ZNF165, SETDB2, CDV3, FHAD1,
BCL9L, MTF2, ZNF287, UBA5, PRCC, CTDP1, C1orf122, NDUFV3, FBRS, NAA20, NAA40, CDCA3, CCDC9, TRIM2, DYNLT4, GHDC, PACRGL, CCDC180, TCF12, TRAPPC6B, CCDC40, NDUFA2, ARMH1, QRICH1, ZBTB34,
CBX3, MTNAP1, DDX11, DNAH9, ATOSA, HSD11B1L, SLC35A4, FIS1, CDK6, RAD50, ANP32A, SFI1, SSNA1, ORMDL2, USP9X, PARP16, RRP9, NPDC1, BRD9, SEPTIN2, KBTBD4, DCAF6, RTF2, ZFP90, NBR1,
AP2S1, TMEM67, PIF1, C17orf100, UPF1, ZNF324B, ARK2N, MUL1, PANK3, TTC9C, CALM2, CCP110, CELF6, CDCP1, P3H2, BMF, XRN2, EXOSC5, HSPA14, CDKN2A, DNM2, EAPP, CDK4, NAP1L1, DIS3L2,
SPATC1L, USP54, UVRAG, PRDM8, PANK2, MYO19, WDR55, FAM227A, MNT, FAAP24, WASHC4, ZNF444, GTF2E2, NUDT2, SLC52A3, DNAAF19, ALDOA, SSBP2, CHURC1, RINT1, CERS6, ACTR3, DEDD2, NAT10, GMIP,
IRGQ, MIPEP, C11orf52, VCF1, NIPBL, TECR, HEMK1, ING1, ENKUR, NCEH1, ANKRD27, ETV1, RNF43, GORASP1, ZNF550, BBIP1, BAD, NICOL1, PMS1, CDKL3, TUBA1C, UBN2, GEMIN4, MRPL55, APTX,
SOCS1, LETM2, PSME3, PALLD, TRIQK, REL, SUPT7L, SWSAP1, RPL36, EGLN3, HEMK2, GAPDH, NFE2L1, SRFBP1, GBA1, TRIM29, KRT8, COL1A1, NAA38, FBXW9, PARP9, MRPL15, ATG14, CEP170, ITFG2,
SPAST, PLAC9, PDCD10, HSPBP1, TRAF7, SPIN1, CCNJL, BORCS7-ASMT, CIMIP6, SAE1, EFHB, CLCN3, WDR73, FBXO15, SPMIP6, JMJD8, SYT12, CREB5, ISYNA1, PRR29, GNB2, HDAC2, GOLPH3L, PSMD12, MPLKIP,
XRCC1, ZNF84, DNAJB2, KIAA1328, TMEM126A, TPCN1, DHX30, USP2, HLCS, PLEKHO2, TRIM26, JUN, ATP5ME, FTSJ3, SMU1, TM7SF3, RSPH3, IQGAP2, DNAAF11, ZC3H4, COX17, MCM7, UBE4B, DNAH2, CFAP92,
ZNF821, MRPS23, VPS72, MGST2, UBXN11, FHIT, DNAH6, ZWILCH, SP3, RNASEH2A, TSNAXIP1, CHST11, NSMCE3, AARS1, ITGB5, METTL26, SOS1, NECAP2, PRKCI, OSBPL3, CTSL, C1orf56, MTF1, FUZ, BTBD19,
TMEM231, ARHGAP26, TMEM209, KLHL18, POLR1H, NLE1, BCL2L1, METTL3, CSNK1G1, SLC2A6, ATP6V1G2-DDX39B, LFNG, WDR93, TRIT1, C15orf40, ARPIN, WIPF2, DCTN3, MCAT, FHIP1B, STK36, TSPYL1, OCLN, ATAD2, NARS1,
HNF4G, NUP42, BLZF1, MKS1, H2AC6, HMG20B, PWP1, RETREG2, YY1AP1, KPTN, RBM5, PHTF2, S100A6, RASAL2, RAB5IF, EXD1, LIAT1, GPAM, FKBP2, SF3B6, SPR, ZNF629, UGP2, GPRC5C, LCORL,
SNAPC5, PLA2G15, TTC22, ACOT8, ZNF324, SYAP1, TYW1B, C5AR1, MINDY1, UBB, RFX3, LIN7C, UFM1, SLC25A42, HMGCS1, CAST, FHOD1, ZNF500, DSN1, TCP1, NIF3L1, PSMD3, REEP6, USP21, IQCH,
EFL1, TLE3, TBL2, AARSD1, TSEN54, PMEL, COQ7, COMMD1, EFHC1, CAPS2, KPNA4, PPP5C, CDC42SE1, CSPP1, YIPF2, KAZALD1, TOB2, TSNAX-DISC1, DYRK4, MCEE, GON7, IDUA, EDC3, HDLBP, YWHAZ,
NCAPD2, SRPRB, SEC22C, LRP3, FAM168A, TCTN1, GPR135, UBE2D2, CCNB1, ORMDL1, TPM1, NEK11, AP3S1, TRAP1, NSL1, ARF3, CHD8, TATDN2, CWC25, UBE3B, KCTD17, VIM, SKIDA1, NME9, H1-10,
AP1M1, DOT1L, MAPRE3, UQCRC2, BTBD3, SKP1, MTHFSD, HENMT1, GTSE1, VAMP7, P4HA1, AFF4, CHLSN, ZNF692, ZNF44, ZBED4, SPSB1, DOP1A, JUP, ARPIN-AP3S2, CFAP418, CIP2A, FAM234B, HNRNPD, RIBC1,
SDF2, NSD3, PRH1, ERH, LYRM2, PLEC, SCRN2, NRSN2, CFAP53, OASL, AXDND1, NCAPG, ZFP91, RHPN1, FLT3LG, RAB23, SLF1, ELOC, METTL13, AKAP11, EPOR, APC, SPRYD3, CAMSAP2, SLC5A2,
ZFAND2A, ZBTB8A, DNAJC24, PRDX2, NPC2, NUDC, YAE1, JPT1, PPP2R3C, FBXW8, DIPK2A, CNTRL, ZNF575, RNF8, STOML2, SPAG7, SSX2IP, POLR1B, GTF3C1, TUBB4B, RBM23, BRF1, CEP95, GDPD1, PEX1,
CACNA2D4, PUS10, STPG1, AK7, VRK3, CNPY2, NDUFV1, NABP2, CNOT2, SLC25A51, TTC21B, EFTUD2, PIGX, ADH5, SARNP, ZNF217, C19orf44, MFSD1, OGFOD2, ATXN1, TMEM62, SECISBP2L, ACYP1, SP2, NEMP1,
ZNF19, FNTB, EMP2, SLC41A1, FAM227B, KLHL26, U2AF2, IFT81, SNRPA, AFG1L, DYNLT1, WDTC1, TTLL4, MAPK1, PGLS, SNRNP70, GTPBP3, EIF4G1, ZNF526, ZNF775, FOXO6, RALB, RPS7, CDCA2, CHMP4A,
MRPL44, SYNCRIP, ASB7, SMIM7, ELOF1, NUDT3, CLASP2, LCA5, LRRC10B, CCS, BORCS5, DIXDC1, GLCE, SMAD7, CIZ1, UPP1, AGBL3, SLC29A2, TBCEL, B9D1, R3HCC1L, TCTA, MLPH, DPAGT1, DNAAF3,
NPHP1, MISP, FAU, ZMAT2, GAS2L1, GSTO1, CRIPAK, CNNM4, SYT17, SYS1, MED29, TEP1, NET1, ISCA2, CDH24, CFAP61, ZCCHC8, USF1, GTF2B, PRIM1, DBNDD2, PFN2, TRIM69, GGA1, SMPD2,
TULP3, PCNX3, GLIS2, DNMT1, CYP1A1, SON, UBE2T, ECH1, HNF4A, DYNLL1, YIPF3, ANG, PNRC1, THOP1, THSD4, NQO1, KIF23, ZMYND10, MCF2L2, SNRPB2, OSBP, NAA35, PJA2, SMARCAD1, PFDN1,
HINFP, ADGRG1, AZIN2, TMX3, TRMT61A, AREG, BCAP31, CPEB4, STRN, STK16, QTMAN, GDPGP1, PEBP4, RPL6, ABCB9, TCF3, TRUB2, GID4, PSMA1, KCNK1, SANBR, ATG12, DDX39B, H2AC11, KIF18A,
ZNHIT1, ZSWIM1, SIX3, TLCD3B, VPS26C, ARMH4, C2orf76, CNOT10, CRELD1, AKAP8L, PLCD3, TIAL1, PSMB7, PAF1, ZNF431, RFC2, CCDC148, AFF1, TAF9, KAZN, LMO4, MS4A8, ZNF770, DOLPP1, MNS1,
TRAPPC9, AP3S2, PPP1R3E, HIBCH, TM9SF1, VARS2, DMWD, ARHGEF2, FLVCR2, ELOVL1, ARMC2, ECSIT, EIF5, MRPS33, GPATCH2, TTLL6, DENR, MAPKAPK3, IPO8, EIF4E, PPP1R37, TEDC1, KLF2, VILL, QTRT2,
ATRX, ARNT, P2RX6, ELMOD2, ZFYVE1, RALGAPA1, TST, EFCAB11, QPCTL, LIN54, GLB1L, PDCL3, RND2, PTPN4, CLN6, SH2B3, PMM2, C16orf46, WDR90, TLN1, ANTKMT, ANKRD42, TAF4B, MECOM, MZF1,
DTWD1, KIF2A, RNF32, HDAC6, APEH, ANKRD26, MFN2, SAXO1, EIF1, SRCAP, MRPL1, MAFG, PEX5, ASMTL, ZFTRAF1, NDRG4, CCDC191, DUSP19, PDXK, ZNF653, PCYT1A, BBOF1, TPRKB, ARHGAP5, ERBB2,
BCL2L14, ACD, SUOX, CENPM, SHOC2, LRCH3, DCAF7, FGFR1OP2, ZCCHC9, HSPA12A, GRIK5, ITGB1BP1, ITGB3BP, PPP2R5E, DZANK1, MITD1, ATP6V1D, BPTF, ZFP36L2, GDE1, DCAF12, ZNF121, PFKFB4, KDF1, ATAD3A,
C17orf75, SMC1A, EXPH5, NUDT4, LENG8, MED18, EED, RO60, PIAS4, PPAN, CCDC59, SH2D3A, CFAP96, PPM1H, POLR2G, MLF1, HIF1AN, HDGF, DNAAF5, CLBA1, SLBP, IGFLR1, IRF9, TPST1, PITHD1,
GOSR2, PKP4, ARMC5, TUBB8, CDK5RAP3, TBCCD1, SLC50A1, MSH5, BABAM2, ARHGAP18, RALGAPA2, PASK, SPG7, TTC7A, CAB39, ZCWPW1, WDR75, TRMT44, RPL13A, RFX1, PCBP1, TMIGD1, WHR1, NLRP14, RBM4,
BRK1, ANKRD11, EPB41L4B, UBR7, CCDC28A, RANBP10, NIP7, URGCP, DNAAF1, SLC35B4, CTDSPL2, SULT1B1, TSC22D4, PIN1, DHX38, COMMD3, NFU1, DCP1B, ARL14EP, TOMM20, RTL5, PTPN1, CHRAC1, RRAGA, RSPH1,
COMMD8, SYNGAP1, RPP14, SUMO2, RBKS, ZKSCAN8, HYCC1, LONP1, EIF3B, RNF25, UNC13D, ODF2L, MCOLN1, ENO1, SPC24, TRIP12, SECISBP2, ANKS1A, PARD6A, CCDC146, UFSP1, IFT56, RNF220, COQ4, RPS27A,
CCNL1, RALY, ANAPC5, AOPEP, FBXL12, DDX42, MED26, SZRD1, UBE2Q1, ZMYM5, E2F5, TXNDC17, ZNF24, PHC1, LMNA, DDX17, PRMT5, ZBTB4, DNAJC7, AAAS, CALM1, SEC23IP, CCDC107, WSB2, SPICE1,
BANP, GPN1, MORN5, DNAL1, CABLES2, CFAP43, CLTC, ARFGAP1, RSPH4A, RTF1, PUM1, RHOB, PCGF3, LYRM7, FRA10AC1, C1orf159, EIF5A, CANX, TUSC2, AKAP13, EDEM3, VPS53, FER, MATCAP1, GOLGB1,
TOMM34, HS2ST1, TUBE1, PHTF1, IL15RA, TCTN2, SF3A3, PSMC5, FAM110A, TWF2, GSPT1, DHX57, NOTCH2NLA, UBL3, SLC10A7, ATP2A2, RNF19B, CASP7, ZNF214, EGR1, METTL25, VMA12, HOOK2, RAB8A, OSBPL8,
CLDN7, RAB28, ATP2B4, MAN1B1, FBXO16, SMG1, OSER1, NOSIP, PAXBP1, ATP23, ASB6, RPS21, GDF15, SDCBP, NECAB2, ALG8, ANAPC2, NRL, DYNC2LI1, ZNF584, IK, NAGA, ACLY, WDR27, KLHDC10,
GAS2, PAIP2B, DNAJA1, CATSPERD, INTS8, TGFB3, CRTC2, CCDC175, VCF2, MAP2K1, GPALPP1, CTXN1, DDX21, KIF20A, CAPN1, LRRC23, RPL37A, VPS4B, TMEM218, ENO4, PPP2R5C, MALSU1, SUN2, CNDP2, RHBDD2,
AKR1A1, ENTPD7, TBC1D32, FBXO36, DCDC2B, NBPF19, IFIT1, SYCP2, PPP1R7, FMN1, SH2B1, ZDHHC17, DHX9, SPRING, KANSL3, AK2, MYNN, TSPAN3, ROPN1L, RBMS1, MAP1A, AGPAT5, ABITRAM, COQ6, WEE1,
TPGS1, KDM2B, COX11, AKIP1, POLL, ZNG1B, RBSN, HS3ST3B1, ANXA7, IRAK4, PYROXD1, TSGA10, SPSB3, POLR3K, CCDC34, TMED7, TDRD10, GCC2, FTO, CENPF, DNAH7, CCDC15, NT5C3A, FAM167A, KLC1,
BBS4, DCAF15, AK9, NEURL4, TVP23B, TMF1, ORC5, LITAF, NOD1, MRM1, AP4M1, TRIM52, ELP3, DCAF16, ZNF302, RAD9A, AP1G1, CCDC163, PCF11, RPL30, CASTOR3P, DTL, LNP1, TMEM60, LAMC2,
SREK1, TPK1, EARS2, TTC23L, MBTPS1, RUVBL1, NUMB, ARL13B, TBCK, POLR2A, ENTPD4, PSMC3IP, NRDE2, MIF, XPNPEP3, TADA2B, ARRDC3, ZDHHC1, SLC25A25, NBL1, RUBCN, THAP6, PTGR1, GTF2F1, AP2B1,
SPATA4, PELI1, SFPQ, GRB2, CPEB2, PPP6R3, TTLL11, PIBF1, SPHK1, DDX3X, WDR20, ID1, MPV17L2, ACTR2, TAF1, HSPA13, PAK1IP1, SPAG1, FARS2, SKIC8, SPAG16, ZNF639, STAG1, MEAK7, PPP1R3B,
KIF27, SMAD3, PARL, CSTF2, CRYZL1, ATP5MK, SKIC2, WDHD1, HOMER1, TMT1B, HNRNPH2, ZNF20, ZFAND4, TNKS, SNRPE, SPEF2, LRGUK, SKP2, MPIG6B, RUNDC3B, KPNB1, CALCOCO1, CACUL1, PANO1, ZSCAN32,
LRTOMT, GDF11, WDR19, PDXP, SF3A1, ZKSCAN5, AANAT, CUX1, TDG, FBF1, POFUT2, BORCS7, DYNLRB2, ATP6V1G2, EIF2S1, MANBAL, ZNF396, ANKRD54, NUP205, INTS14, RSPRY1, GNAI3, ZFAND5, RUFY2, H6PD,
C2orf15, SLC11A2, NELFE, CLDN4, HSPA1A, DDX59, ZNF487, ARL3, MYL5, SLC35C1, PEX39, NUDCD1, KIF1B, PPIL3, EIF4G2, MDH2, MRPL27, NANP, SRRD, ARHGAP12, CREB3, LY75, TRPT1, TDP1, CHD1,
C7orf57, INO80, TBC1D12, PACSIN2, LRRC40, NOP10, WDR38, C2orf81, FOXN2, POMT2, SNRNP25, LASP1, HSCB, UBL5, CHERP, NMNAT1, PREPL, DSTN, TBPL1, MRPS31, PSCA, HERC1, GLRX5, C20orf96, SNX8,
PBX4, ARHGEF40, CARD19, PCM1, SNRNP27, MKNK1, CBY1, ENDOV, ALG11, DNAI3, PRKCSH, SMIM13, GLT8D1, CDC14A, NYAP1, SEPTIN1, PGM2L1, NUP155, JTB, NDUFS5, CMTR2, TRIM39, TSNAX, MACC1, C6orf141,
ATP7B, SPATA33, NADK, S100PBP, SWI5, AASDHPPT, MCFD2, TMEM53, RPL34, HDHD3, IL5, BBS5, AHCYL2, RLF, POLD2, KHSRP, ST3GAL2, ZDHHC23, PITRM1, CUL4A, ZNF546, KNTC1, ZC3H3, COMTD1, NUTM1,
HSD17B12, FAAP20, LMF1, TBC1D17, RBBP5, CRKL, ATG5, YTHDF2, NDUFA5, CCDC102B, RTEL1-TNFRSF6B, PRSS22, MYO15B, TSLIG3B, CLDN16, PLOD3, CARS1, PIK3R4, RAB3IL1, ANKRD13C, HNRNPA2B1, COPS5, ERI2, ATP13A1, APLP1,
TOMM40, SPTLC2, CLEC16A, CABIN1, HADHA, ACAD11, TMEM87B, FAN1, DICER1, TLCD1, CFAP299, ZFP64, SERPINB8, YWHAE, RPA3, SYNE2, HCFC1R1, SYVN1, EPCAM, RAB36, DENND2B, STMP1, SMIM14, RAB26, TMBIM4,
CDC50A, TMEM219, DBI, NAB2, IL32, PIGL, CFAP65, VWA3B, CCT2, TMEM170A, SPATA1, CHUK, KLHL28, TM4SF5, NFATC2IP, TOP1, TCTN3, ODAD3, G3BP2, GOLM2, CCDC121, MAPDA, ANGPTL6, FTH1, RNPS1,
NLK, VPS28, BRMS1, DGKQ, SPNS1, FKRP, PRKACA, AK6, RPS14, ECT2, STAT6, KATNIP, TDRD3, FSD1L, PHOSPHO2, CFAP184, SERINC2, ESRP2, ARL2BP, CAT, CARS2, ZNHIT2, FAM221B, CPLX2, MDH1,
LRRC8C, BDP1, RNF14, MAP3K5, TXN2, ATP5PO, EXOSC4, HSPH1, POU2AF1, TBC1D16, UQCC6, CCNI2, DOHH, MRPL33, KCTD2, SLC6A6, SLC5A6, RRP12, SLC25A19, OTUD4, KAT6B, CHURC1-FNTB, IFT122, GRPEL1, SH2D6,
PPP6R1, NCOR2, DPP4, PPIE, SH3BGRL3, FOXRED1, AP4B1, EIF3M, CHCHD3, EFNA3, ZNF623, WDR31, POLD3, MAP3K11, B3GNT3, HIRA, PABPN1, SRPRA, ZBTB45, EFCAB12, CIB1, DST, COG8, METTL15, CSDE1,
DNAJC1, EIF2AK1, PBX1, LEMD3, FAM120B, PSMB6, MTHFD2L, RPL26L1, CAB39L, TOR2A, MARK3, VASP, EFCAB7, ANGEL1, CYSTM1, TTC8, ZBTB20, REG4, GMPPB, TMEM259, PPP1R15B, ODAD1, ETFBKMT, FBXL19, HGS,
ASF1B, HTD2, TMEM179B, TMX2, RAD17, LIPT1, ULK4, SYF2, PPCDC, RSU1, MC5R, CNPY4, MLEC, SPATA7, ANO3, FIG4, EPHB4, CCDC184, FHIP1A, RPL18, SH2D2A, ZBED8L, COX8A, CASP2, LMBRD2,
TAS2R14, MOSPD2, PPIP5K2, SGK3, PLSCR4, PNPLA2, H2BC4, SEPTIN9, STARD7, DXO, MCOLN2, SLC25A28, MACIR, AIMP1, NEK2, CSTF3, TLE6, NDUFA8, ADISSP, ARL16, XPR1, TMED2, FBXO28, ITGA7, WRNIP1,
CXorf58, CFAP300, SRSF7, GOLGA2, PTPRO, CDK7, RSPH14, ZNF576, FAM204A, TMEM237, ZFP91-CNTF, PGAP4, MAP3K9, PEX13, KCNAB2, DKKL1, BCOR, FANCB, SPTLC3, GPR137, TUBA1B, CHCHD10, KEAP1, MINDY4, CDKL5,
TTLL1, HPCAL4, TMEM134, IQCN, TBC1D15, WDR62, CUL7, FBXO38, THAP8, ULK3, TIPIN, ACTR6, CAP2, YWHAQ, IPO11, HRAS, CDK10, AK3, DLGAP5, UBXN6, ARHGEF12, BFSP1, DPCD, GOLGA3, DRAM2,
NKAIN4, DTX3L, UCHL5, PEX16, MEAF6, FAM187A, NPNT, SLC67A1-AS, ZNF3, CTNNA2, VWA7, PRORP, ZNF7, IFRD2, SLC60A2, ZNF787, ZNF207, TFAP2A, CALM3, DPH3, SQSTM1, ATP9A, CFAP20, IP6K1, MDH1B,
MYH9, DZIP3, MGAT4B, PIERCE2, MYH10, RPL3, IQCE, DMAC2, PFKFB2, AGPAT1, ZBBX, TIMM21, RNF141, NFKBIZ, RIN1, AKT1S1, SLC39A6, MOCS3, COA8, PRMT3, SACK1H, BTRC, DNAJC16, NR1H2, LBHD1,
FBXL2, FOXJ1, FXR1, INTS13, SEC31A, EREG, MXI1, MSH2, MEF2C, IQUB, OTUB1, OCIAD1, GPR107, CHEK2, TMEM70, DLG4, CGRRF1, TICAM2, CR2, SSRP1, GSTM4, SCD, SYBU, TAOK2, TTC29,
MEPCE, ORC2, NPHP4, SRRM5, FANCG, LAD1, ZNF837, STARD5, TMEM234, SLC33A2, RP2, ZNF628, SOCS4, POLR1C, BBS1, STK10, EBNA1BP2, LINS1, L2HGDH, PRKAR2B, MED14, CNOT8, BUD13, TBL3, LARP7,
SETD9, CLHC1, HSPA9, USP8, ZNF263, AP1S1, RPP38, CCT3, KANSL2, POC5, GART, HSPBAP1, NEK4, BAP18, SEMA4B, SLMAP, CFAP52, THOC6, CETN2, NRP1, RPL27, MXD3, LAP3, LMBRD1, LDAH,
WDCP, RAF1, IKBKB, E2F3, CARD8, FAM234A, GALNT7, CLIC4, PDE4C, LYRM4, SF3B4, KIF9, DNM1L, CNDP1, CATSPERG, DAP3, TNNI3K, UVSSA, RPL35A, TAF12, SPECC1, E4F1, TASP1, TIGD4, MAZ,
SFR1, CCAR1, DNAI1, KDELR1, HMGN2, SLC9A5, SAXO2, PSMA5, RANBP2, ZBTB3, XPO1, NIPA1, DCUN1D3, C22orf39, SRP14, MSRB2, ZSCAN26, ZNF440, UBAP1, MCMBP, ZNF33B, CHCHD5, ZHX1-C8orf76, PIGW, KLHL22,
TUBGCP5, MLF2, TRIM7, MED4, FANK1, ABI2, CIB2, ERLN, ZBTB2, CLIC1, SYMPK, UBE2I, CYB561D1, LUC7L, RPS6KL1, LIN9, P4HTM, ZGRF1, SPRED1, THOC1, ANXA2R, DTD2, NFKBIL1, NUP153, SMURF1,
ZNF564, CDK9, STK40, HELB, KIF14, NME7, STARD10, UBE2Z, CDC37, UBALD1, RPN1, MATCAP2, CXADR, BIN3, RAD23B, SLC38A7, AKIRIN2, VPS13A, WDR54, PRKRA, PIGO, DRC2, CDC73, CABP1, DCLRE1B,
POP4, DCP1A, TACC2, LRRC56, TRABD2A, ZNF497, RFX2, MICOS10, RAB5B, CCNT1, CACNA1A, RPS6KB2, CCDC32, MVK, C12orf76, PLXNB1, RASA1, UBE2O, TMUB2, TUFM, FAM117A, CUEDC1, EIF4G3, KDM1A, DYRK3,
LRCH4, DERL3, SIRAL1, LINC03040, COPS3, UBXN4, PPARG, ZNF776, RIMOC1, N4BP2L2, TSEN2, CCDC86, TMEM238L, AGTRAP, KDM4A, ARIH1, ZNF473, SIN3A, ASTE1, ZNF76, UMPS, MCRIP2, PCNA, PCBP2, PRR4,
RPS19, TCAF1, GSTZ1, CASP8, DCUN1D4, SPEF1, ZNF441, USP30, WDR26, IGSF11, ZBTB37, ZNF148, CIBAR1, CALML4, INO80B, MAU2, SGTA, MAPK7, DEXI, RTKN, ZNF580, ASNS, LPIN2, PRSS16, GNAL,
FXYD3, KCTD10, KIFC1, MTX1, CRYM, ARPC5, BRAF, SLC39A9, MRPL54, KCNH3, TMEM38A, APBB2, TNFRSF19, MINK1, SNAPC1, MGAT1, FOXD1, ISG20, MTERF4, LRIF1, ERICH6, PDE4A, DNAAF6, BLOC1S1, ZNF57,
WHRN, ADPRHL1, CNOT4, GLI3, RBM26, HSPA1B, CSNK2A1, DFFA, EIF5A2, LDB1, CBX8, PARS2, COPS4, MAPK10, FAM185A, MOGS, TSG101, ENSA, TMED10, SMAP2, DERPC, GNG5, TET1, TFIP11, SIPA1L1,
DBF4, ST13, GFOD2, RHOA, CNNM2, CYC1, SLC3A2, ETFRF1, ORC6, CBLB, RNF31, SFT2D1, ZFP3, CDC123, C6orf120, NOL6, BBS9, LYPD5, MRPL49, SNX33, RUFY1, TMEM222, ALDH3A1, PRKAR1A, RIBC2,
DYRK1A, ZFAND3, MAFK, ZNF782, PEF1, TXNRD1, TMED8, HAT1, THAP10, RGS9BP, ATF6B, IFT22, STPG2, DYNLT2B, DYNC2I2, MICU2, DUSP6, CEP41, ZNF581, TAF3, RAB11B, DRC3, CCT4, RPGRIP1L, ABHD12,
CDK2AP2, FIBP, CPLANE2, L3HYPDH, PCLAF, KTI12, SETD4, SELENOW, PCNX4, RPUSD4, EFCAB6, DFFB, CFAP73, ARID1A, LPCAT3, PRUNE1, LRRC43, DNAJC28, HSPA8, TBC1D31, CHCT1, EPN1, DUSP16, CASP9, ADGRE2,
KIAA1671, SUCLA2, AHNAK, EMSY, PBX2, HEXB, PURB, CNPPD1, IL17RD, ABCD1, LETMD1, ABHD2, HDGFL2, FAM222A, CEP152, ANKEF1, PGD, SRSF11, GRHL2, TMEM186, TMEM107, ARFGEF2, CDADC1, BTBD16, CENPH,
YARS1, BCLAF1, IFT52, NUFIP1, TREX1, IFNGR1, ZCCHC4, APOO, SOX8, NAT14, FBXO33, KIAA0825, TTLL9, MACROD2, JAGN1, EVI5L, HSPA2, IDH1, HNRNPR, CITED2, MTRNR2L8, CENPS, ESYT1, JKAMP, FOXA3,
AHI1, ANKS3, CDKL1, GFM1, ILF3, HRH2, IFT38, PHC3, PUS7L, TNNT1, PLBD1, ZNF594, KLHL23, RGL1, POLDIP2, SND1, PTMS, PIWIL2, MDN1, CFAP20DC, TAPT1, STK11IP, DIS3, HNRNPK, PKNOX1,
DNAJB13, CLUH, MVB12A, RNF181, TATDN3, WDR6, DNAJB11, LRRC1, GABARAPL2, RMI1, TPRG1, PHLDA1, HINT1, LRP12, CHP1, CEP89, STAT2, VPS39, IGSF9, FKBPL, RAB25, TPRN, ZNF707, BCL6, RASGRP3,
PPP2R1A, CCDC30, SOWAHA, DLEC1, CRNKL1, SCYL3, CREBRF, DNAJB1, TM9SF4, ZNF180, CIMAP3, RPL28, RBM47, DNM1, GLRX, ZZZ3, ANKHD1, ELAPOR1, SERTAD3, SENP2, ERP29, ZNF341, COQ5, C2CD4A, DNTTIP1,
SYT5, POLR3H, RFK, EML6, SBDS, BPHL, NR2F2, TPM3, EIF4ENIF1, MSL3, SMG7, FAM20B, HMG20A, HERPUD2, TRIM41, PRR14L, PNMA1, SP1, ERAP1, COPS2, TTLL5, NUS1, RBM22, CFAP95, GNL2,
ZNF768, LMO7, CKB, SYS1-DBNDD2, NOVA1, TMBIM6, COX5A, OXNAD1, CPD, OAZ2, MRPL18, ARHGEF1, TFE3, RPL7L1, SOCS5, FRMD5, STMN3, COX7C, IFT27, TAB1, WDR87, TRMO, DNAJC25, LRRIQ3, ATG13,
ZMPSTE24, ZBTB35, FSAF1, SGSM2, LRRIQ1, CDS2, ARFIP1, STIM1, SMC3, TTK, ADGRF3, MTMR10, ODF2, RAB11FIP3, NKTR, OS9, PPP1R11, RILPL2, EML2, FYTTD1, TOMM7, TMEM91, TMX4, ANKH, CEP112,
PSMD13, MDM4, FAM229B, MOSPD3, RAB3IP, B3GALNT2, TBC1D4, CYTH2, NUDT4B, DIAPH1, ENDOG, S100A11, MED9, ARL6IP5, PNPLA6, CHD2, CLDN1, ABCC5, OPA3, KCNIP2, SFXN2, LPXN, NAIF1, NUBPL, ATPAF2,
MORN3, CENPO, ZNF774, PLPBP, YIPF5, RLIG1, POLR2B, ZC2HC1C, COPB2, DNAL4, ATF7IP, KIF3A, C6orf89, NR2F1, DNAI4, GABPB2, TOR3A, PACRG, SELENOI, SRSF1, NCBP2, OSCP1, GCSH, RNASE11, ZNF862,
NACAD, LZTFL1, HEG1, POLRMT, SCAMP2, TP53BP1, C22orf23, PPP2R5B, RBM12B, PKIG, WDR13, SERTAD1, EIF3E, WDR41, ZNF335, TTC12, CIPC, ROBO3, COLGALT1, RNH1, AASDH, RPL8, PRRC1, SIAH2, MRPL51,
ANKRD13D, GNAS, HACL1, RNFT2, COQ8B, SRRM2, LPCAT4, MAT2B, IFT43, RNASE4, ATOSB, RACK1, CFAP276, GPR176, MMP11, CHMP1A, ZNF280D, NR6A1, MMS19, BCO2, ELP1, LRIG2, SUGT1, KCTD9, CCPG1,
UBFD1, PNPT1, HEATR1, KDM3A, DIABLO, TCIRG1, PJVK, CMBL, ALKBH7, PSENEN, NUDT5, CSTPP1, C2orf42, PICK1, RAB11A, ABCB8, EIF3I, DENND4A, WDR35, SAP18, LENG1, TRIM36, SIPA1L3, MRPL39, CREB1,
INO80C, LARS1, TYSND1, TIMM29, PTGES3L, ORAI3, BCL7B, ARID4A, TTF1, JADE1, PTEN, MPC2, HSDL1, ENTPD5, ESF1, PER1, POLG, CCDC192, FSTL3, PPM1G, G3BP1, SLC1A5, CIRBP, LRRC57, POLR3F,
CCND2, CSNK2B, UTP4, RPF2, CEACAM1, TAF6, STXBP4, ERGIC3, SELENOF, ATAT1, MFN1, CIC, CEP126, PPP1R18, MAP4K1, KCNS3, CIMIP2C, BASP1, TMEM95, ASPSCR1, STK32C, ZBTB26, CFAP57, USP32, AFTPH,
WDPCP, DDX41, TMA16, ZNF174, BRWD3, LIMA1, STRN4, ACAP2, MYL6, DDR1, ZNF48, ZNF517, MORN4, SQLE, PIK3R2, MED31, LMNB1, H4C1, CYB5B, ARL6IP4, IQSEC1, CFAP69, DDX5, APBB3, NUCB2,
SEL1L2, PPP1R21, DRC9, NDUFV2, PRRC2A, YTHDF1, PSMC4, USP5, CRACR2A, IPO4, RNF40, RCC1, ACTN1, CEACAM7, NKAPD1, CCNI, PCID2, ANKFY1, SEC23B, CCDC28A-AS1, TOGARAM1, MIER1, STYXL1, AIFM1, SMAGP,
HACD2, NPM1, CEP135, MMP15, RCOR3, TMEM232, PHYKPL, TANK, AP2A1, RBBP6, SLC27A1, ITPR3, IFTAP, HEXA, SIRT3, GEMIN8, GET1, GMCL1, UBE2D3, RBM25, MOK, CAPG, INAVA, SGK2, FRYL,
VIRMA, MRPS28, NDUFS3, RPS6KA1, DALRD3, SDCCAG8, RGS9, PRKN, FAM174C, UPF2, POLR2F, PSMB5, PRDM4, TRMT11, GALK2, BTD, NEK10, PIP5K1A, TOMM40L, FAM86C1P, POLR2M, POC1A
